Disease: Familial Partial Lipodystrophy, Type 1
Species: Homo sapiens
Database: DisGeNET, curated associations
UMLS: C1720859
Class: Disease or Syndrome

Associated genes (7):
- LMNA (lamin A/C): score 0.51; CTD, ORPHANET; 6 papers
- PPARG (peroxisome proliferator activated receptor gamma): score 0.50; CTD; 1 papers
- AKT2 (AKT serine/threonine kinase 2): score 0.30; CTD; 1 papers
- CAV1 (caveolin 1): score 0.30; CTD; 1 papers
- LIPE (lipase E, hormone sensitive type): score 0.30; CTD; 0 papers
- PLIN1 (perilipin 1): score 0.30; CTD; 0 papers
- CIDEC (cell death inducing DFFA like effector c): score 0.30; CTD; 0 papers
